Organism: Homo sapiens
Source: Harmonizome dataset GO Biological Process Annotations 2023
Set type: biological process
Association: gene-biological process associations from curated gene annotations
Measurement: association by literature curation

Genes (47):
- ABHD6 (abhydrolase domain containing 6, acylglycerol lipase)
- ACOT11 (acyl-CoA thioesterase 11)
- ACOT13 (acyl-CoA thioesterase 13)
- ACTN3 (actinin alpha 3)
- ACVR2B (activin A receptor type 2B)
- ADAM17 (ADAM metallopeptidase domain 17)
- ADAMTS5 (ADAM metallopeptidase with thrombospondin type 1 motif 5)
- ADIPOQ (adiponectin, C1Q and collagen domain containing)
- ALDH1A1 (aldehyde dehydrogenase 1 family member A1)
- ARRDC3 (arrestin domain containing 3)
- ATF4 (activating transcription factor 4)
- BMAL1 (basic helix-loop-helix ARNT like 1)
- CIDEA (cell death inducing DFFA like effector a)
- DDIT3 (DNA damage inducible transcript 3)
- DOCK7 (dedicator of cytokinesis 7)
- FLCN (folliculin)
- FOXC2 (forkhead box C2)
- HOXC10 (homeobox C10)
- ID1 (inhibitor of DNA binding 1)
- IL15 (interleukin 15)
- IL18R1 (interleukin 18 receptor 1)
- IP6K1 (inositol hexakisphosphate kinase 1)
- LAMA4 (laminin subunit alpha 4)
- LGR4 (leucine rich repeat containing G protein-coupled receptor 4)
- LNPEP (leucyl and cystinyl aminopeptidase)
- MAP2K6 (mitogen-activated protein kinase kinase 6)
- NOTCH1 (notch receptor 1)
- NOVA1 (NOVA alternative splicing regulator 1)
- NOVA2 (NOVA alternative splicing regulator 2)
- NPR3 (natriuretic peptide receptor 3)
- NR1D1 (nuclear receptor subfamily 1 group D member 1)
- NR1H2 (nuclear receptor subfamily 1 group H member 2)
- NR1H3 (nuclear receptor subfamily 1 group H member 3)
- NRDC (nardilysin convertase)
- PCTP (phosphatidylcholine transfer protein)
- PGAM5 (PGAM family member 5, mitochondrial serine/threonine protein phosphatase)
- PLCL1 (phospholipase C like 1 (inactive))
- PLCL2 (phospholipase C like 2)
- RB1 (RB transcriptional corepressor 1)
- RBPJ (recombination signal binding protein for immunoglobulin kappa J region)
- RHEBP1 (RHEB pseudogene 1)
- STK11 (serine/threonine kinase 11)
- TFE3 (transcription factor binding to IGHM enhancer 3)
- TLE3 (TLE family member 3, transcriptional corepressor)
- TLR4 (toll like receptor 4)
- WNT10B (Wnt family member 10B)
- ZNF423 (zinc finger protein 423)

Gene set: negative regulation of cold-induced thermogenesis
Link: http://amigo.geneontology.org/amigo/term/GO_0120163
